Curated Gene Ontology annotations of one organism
Evidence codes: ISS sequence or structural similarity

extracellular region (cellular component, GO:0005576)
- Q86QT8 (Potassium channel toxin gamma-KTx 4.5): located in, ISS
- Q86QT9 (Potassium channel toxin gamma-KTx 4.4): located in, ISS
- Q86QU0 (Potassium channel toxin gamma-KTx 4.3): located in, ISS
- Q86QU1 (Potassium channel toxin gamma-KTx 1.6): located in, ISS

Organism: Centruroides exilicauda
